Organism: Homo sapiens
Source: Orphanet rare diseases and associated genes

Associated genes (1):
- SLC52A3 (solute carrier family 52 member 3): disease-causing germline mutation(s), PMID:26973221 PMID:30793323

Disease: RFVT3-related riboflavin transporter deficiency
Identifier: ORPHA:572550
Parent terms: is a Riboflavin transporter deficiency
